septin ring
Candidozyma auris, Gene Ontology annotations

A tight ring-shaped structure that forms in the division plane at the site of cytokinesis; composed of members of the conserved family of filament-forming proteins called septins as well as septin-associated proteins. This type of septin structure is observed at the bud neck of budding fungal cells, at the site of cell division in animal cells, at the junction between the mother cell and a pseudohyphal projection, and also within hyphae of filamentous fungi at sites where a septum will form.

Identifier: GO:0005940
Parent terms: is a septin cytoskeleton; part of cytoskeleton; part of cell cortex
Child terms with annotated genes: prospore septin ring (1); mating projection septin ring (1); medial cortex septin ring (5)
Aspect: cellular component
Evidence codes: IEA electronic annotation

Genes annotated directly (1):
- B9J08_002323: located in, IEA

Further genes annotated to more specific terms (4):
- B9J08_000945
- B9J08_001463
- B9J08_003359
- CDC10 (septin CDC10)
